Cdr2 medial cortical node complex
Candida parapsilosis CDC317, Gene Ontology annotations

A megadalton-sized complex at the medial cortex organized as an oligomeric core of SAD family protein kinases involved in cell size-dependent localization and phosphorylation of Wee1 during interphase.

Identifier: GO:0110115
Synonyms: interphase cortical node; interphase node
Parent terms: is a protein kinase complex; part of medial cortical node
Aspect: cellular component
Evidence codes: IEA electronic annotation

Genes annotated directly (1):
- GIN4 (protein kinase): part of, IEA
